microRNA set: GO0032780 negative regulation of atpase activity
Species: Homo sapiens
Database: miEAA, miRWalk GO mature

microRNAs (10):
hsa-miR-671-5p hsa-miR-335-5p hsa-miR-93-3p hsa-miR-100-5p hsa-miR-301b-3p hsa-miR-375-3p hsa-miR-98-5p hsa-let-7b-5p hsa-miR-744-5p hsa-miR-26b-5p
